# mating type switching

Organism: Nakaseomyces glabratus CBS 138
Source: Gene Ontology annotations
Aspect: biological process
Evidence codes: IEA electronic annotation

The conversion of a single-cell organism from one mating type to another by the precise replacement of a DNA sequence at the expressed mating type locus with a copy of a sequence from a donor locus.

Genes annotated directly (3):
- CAGL0L00363g: acts upstream of or within, IEA
- CAGL0I05544g: acts upstream of or within, IEA
- CAGL0J09526g: acts upstream of or within, IEA

Further genes annotated to more specific terms (5):
- CAGL0E00473g
- MSH2 (mismatch repair ATPase MSH2)
- CAGL0J08250g
- CAGL0G06666g
- RAD50 (MRX complex DNA-binding subunit)

Identifier: GO:0007533
Parent terms: is a mating type determination; is a reproductive process in single-celled organism
Child terms with annotated genes: gene conversion at mating-type locus (7)
